GO term: interleukin-27-mediated signaling pathway
Species: Sus scrofa
Database: Gene Ontology annotations
Description: The series of molecular signals initiated by interleukin-27 binding to a receptor on the surface of a target cell, and ending with the regulation of a downstream cellular process, e.g. transcription.
Identifier: GO:0070106
Synonyms: IL-27-mediated signaling pathway; IL27RA/IL6ST signaling pathway; interleukin-27-mediated signalling pathway
Parent terms: is a cytokine-mediated signaling pathway
Aspect: biological process
Evidence codes: IBA biological aspect of ancestor; IEA electronic annotation

Genes annotated directly (6):
- IL27RA (interleukin 27 receptor subunit alpha): involved in, IEA
- IL6ST (interleukin 6 cytokine family signal transducer): involved in, IEA
- MX1 (MX dynamin like GTPase 1): involved in, IEA
- OAS1 (2'-5'-oligoadenylate synthetase 1): involved in, IBA; IEA
- OAS2 (2'-5'-oligoadenylate synthetase 2): involved in, IBA; IEA
- OASL (2'-5'-oligoadenylate synthetase like): involved in, IBA
